Set: Pulmonary Thromboembolisms
Species: Homo sapiens
Database: Enrichr library DisGeNET
Set type: genes associated with a disease
Resource: https://www.disgenet.org

Genes (16):
CAT DAB2IP EPO F5 FGA GDF15 KLKB1 MERTK MTHFR ORAI1 PLAT PLAU PLG TBXA2R THBD XDH
